Cell type: CD8 T cells, Gut
Species: Homo sapiens
Database: singleCellBase
Subtypes: CD8 exhausted T cells
Papers: Single-cell RNA sequencing of immune cells in gastric cancer patients | Single-Cell Genomic Characterization Reveals the Cellular Reprogramming of the Gastric Tumor Microenvironment
Tissue: Gut

Markers, PMID 32039830 (4):
CTLA4, LAG3, PD-1, TIGIT

Markers, PMID 32060101 (2):
CD8B, CD8A
